microRNA set: GO0005581 collagen
Species: Rattus norvegicus
Database: miEAA, miRWalk GO mature

microRNAs (2):
rno-miR-133a-3p rno-miR-29b-3p
